# CDP phosphatase activity (GO:0036384)

Organism: Mus musculus
Source: miEAA, GO Annotations indirect mature

microRNAs (11):
- mmu-miR-125b-5p
- mmu-miR-139-5p
- mmu-miR-149-5p
- mmu-miR-15a-5p
- mmu-miR-181a-5p
- mmu-miR-24-3p
- mmu-miR-3082-5p
- mmu-miR-362-5p
- mmu-miR-5135
- mmu-miR-758-3p
- mmu-miR-7b-5p
